Organism: Homo sapiens
Source: Harmonizome dataset DISEASES Experimental Gene-Disease Association Evidence Scores
Set type: disease
Association: gene-disease associations by integrating evidence from experimental studies
Measurement: genetic association by data aggregation from genome-wide association and other genetic association studies

Genes (7):
- PRNP (prion protein (Kanno blood group))
- MTMR7 (myotubularin related protein 7)
- NPAS2 (neuronal PAS domain protein 2)
- STMN2 (stathmin 2)
- PRND (prion like protein doppel)
- PKNOX2 (PBX/knotted 1 homeobox 2)
- TSPAN8 (tetraspanin 8)

Set: creutzfeldt-jakob disease
OMIM mapping confirmed by DO. [SN]. (Human Disease Ontology, DOID_11949)
